junctional epidermolysis bullosa Herlitz type
Drosophila melanogaster, Alliance of Genome Resources disease annotations

A junctional epidermolysis bullosa characterized by autosomal recessive inheritance of severe blisters and extensive erosions, localized to the skin and mucous membranes, resulting in a failure to thrive and that has material basis in mutations in any 1 of the 3 genes encoding the subunits of laminin-5: LAMA3, LAMB3, and LAMC2. The Herlitz type is more severe than the related non-Herlitz type of junctional epidermolysis bullosa.

Identifier: DOID:0060737
Synonyms: epidermolysis bullosa junctionalis, Herlitz type; Epidermolysis Bullosa Letali; epidermolysis bullosa letalis; Herlitz-Pearson-type epidermolysis bullosa; JEB-H; JEB-Herlitz type
Parent terms: is a autosomal recessive disease; is a junctional epidermolysis bullosa
Evidence codes: IEA electronic annotation

Associated genes (2):
- LanB2 (Laminin B2): implicated via orthology, IEA based on Lamc2 (Mmu)
- mew (multiple edematous wings): implicated via orthology, IEA based on Itga6 (Mmu)
